microRNA set: AP1B1
Species: Homo sapiens
Database: miEAA, miRTarBase mature

microRNAs (24):
hsa-miR-6085 hsa-miR-4524b-3p hsa-miR-6827-5p hsa-miR-1343-5p hsa-miR-1-3p hsa-miR-3150a-3p hsa-miR-6786-5p hsa-miR-4740-3p hsa-miR-455-3p hsa-miR-769-3p hsa-miR-6813-5p hsa-miR-6084 hsa-miR-491-5p hsa-miR-939-5p hsa-miR-6763-5p hsa-miR-3175 hsa-miR-222-3p hsa-miR-92a-2-5p hsa-miR-18a-3p hsa-miR-4524a-3p hsa-miR-6825-5p hsa-miR-484 hsa-miR-4283 hsa-miR-92b-3p
